Phenotype: Achromatopsia
Species: Homo sapiens
Database: Human Phenotype Ontology gene annotations
Description: A condition where the retina contains no functional cone cells, so that in addition to the absence of color discrimination, vision in lights of normal intensity is difficult.
Identifier: HP:0011516
Synonyms: Rod monochromacy; Rod monochromatism
Parent terms: is a Monochromacy

Genes with this phenotype in their diseases (5):
- GNAT2 (G protein subunit alpha transducin 2): achromatopsia 4 (OMIM:613856)
- CNGB3 (cyclic nucleotide gated channel subunit beta 3): achromatopsia 3 (OMIM:262300, 2/3)
- NBAS (NBAS subunit of NRZ tethering complex): short stature-optic atrophy-Pelger-Huët anomaly syndrome (OMIM:614800)
- ATF6 (activating transcription factor 6): achromatopsia 7 (OMIM:616517, 5/6)
- CNGA3 (cyclic nucleotide gated channel subunit alpha 3): achromatopsia 2 (OMIM:216900, 15/16)
